Set: positive regulation of fever generation
Species: Homo sapiens
Database: Harmonizome dataset GO Biological Process Annotations
Description: Any process that activates or increases the frequency, rate, or extent of fever generation. (Gene Ontology, GO_0031622)
Link: http://amigo.geneontology.org/amigo/term/GO:0031622
Set type: biological process
Association: gene-biological process associations from curated gene annotations
Measurement: association by literature curation

Genes (7):
CNR1, IL1B, PTGER3, PTGS2, TNF, TNFRSF11A, TNFSF11
